GO term: mechanosensitive potassium channel activity
Species: Canis lupus familiaris
Database: Gene Ontology annotations
Description: Enables the transmembrane transfer of a potassium ion by a channel that opens in response to a mechanical stress.
Identifier: GO:0098782
Synonyms: mechanically-gated potassium channel activity
Parent terms: is a potassium channel activity; is a mechanosensitive monoatomic cation channel activity
Aspect: molecular function
Evidence codes: IEA electronic annotation

Genes annotated directly (2):
- KCNK10 (potassium two pore domain channel subfamily K member 10): enables, IEA
- KCNK4 (potassium two pore domain channel subfamily K member 4): enables, IEA
